Gene list: juvenile rheumatoid arthritis
Species: Homo sapiens
Database: Harmonizome dataset GWASdb SNP-Disease Associations
Description: A rheumatoid arthritis that involves an autoimmune disease onset in children under 16 which attacks the healthy cells and tissue of located_in joint. (Human Disease Ontology, DOID_676)
Link: http://jjwanglab.org/gwasdb/gwasdb2/gwasdb2/go_trait/DOID:676
Set type: disease
Association: gene-disease associations by manual GWAS curation
Measurement: genetic association by data aggregation from genome-wide association and other genetic association studies

Genes (64):
TSBP1 PTPN2 TIMMDC1 REEP3 JMJD1C NRBF2 VTCN1 MAGI3 LAMA1 NGF EDAR CHRND FRA10AC1 SCML4 PVT1 MYH13 ANTXR2 LAMB4 HM13 DMRTB1 RNLS THADA CLASP2 MKRN2 PEBP4
ADAD1 SLC9A9 TTC28 DPP10 MGLL RAF1 ATP6V1B1 LOC285423 DPY19L1P1 RPS6KB1 BCAT1 JDP2 COL1A2 ZNF160 SPRED2 TSPAN9 RAP1GAP2 NCK2 PMP22 ATG5 ADGRL4 ALDH1L1 PTPRS ZNF365 IGSF5
ALDH18A1 AHI1 EPHA5 SLX4IP TMEM178A GAD2 COG6 GALNT18 LTF AMBRA1 ADGRV1 VPS13B STAT4 LRRFIP1
